# hereditary spastic paraplegia 3A

Organism: Homo sapiens
Source: DISEASES (Jensen lab), knowledge channel; confidence from 1 to 5

A hereditary spastic paraplegia that is characterized by lower limb weakness and spasticity that is generally non-progressive or extremely slow and has material basis in mutation in the ATL1 gene on chromosome 14q22.

Genes annotated directly (1):
- ATL1 (atlastin GTPase 1): confidence 5, MedlinePlus

Identifier: DOID:0110791
Synonyms: autosomal dominant familial spastic paraplegia 1; autosomal dominant spastic paraplegia 3; autosomal dominant spastic paraplegia type 3; FSP1; spastic paraplegia 3; spastic paraplegia 3A
Parent terms: is a autosomal dominant disease; is a hereditary spastic paraplegia
